Gene list: Spleen_CT1_CD8+ T Cell
Species: Homo sapiens
Database: Harmonizome dataset HuBMAP ASCT+B Augmented with RNA-seq Coexpression
Set type: cell type
Association: gene-cell type associations from curated genetic association studies
Measurement: association by various assays and literature curation

Genes (10):
- CCR5 (C-C motif chemokine receptor 5)
- CD2 (CD2 molecule)
- CD247 (CD247 molecule)
- CD3E (CD3 epsilon subunit of T-cell receptor complex)
- CD4 (CD4 molecule)
- CD8A (CD8 subunit alpha)
- GZMA (granzyme A)
- GZMH (granzyme H)
- GZMK (granzyme K)
- JAML (junction adhesion molecule like)
